AmpC iModulon
Pseudomonas aeruginosa PAO1, iModulonDB, dataset precise411

Regulator: AmpC
Function: beta-lactamases
Category: Antibiotic Resistance
Overlap with the known regulon: precision 29%, recall 100%
Method: independent component analysis of an RNA expression compendium
Expression variance explained: 0.24%

Member genes:
- PA0320: hypothetical protein [Function unknown]
- creD (PA0465): hypothetical protein [Defense mechanisms]
- PA0466: hypothetical protein
- PA0467: hypothetical protein [Post-translational modification, protein turnover,and chaperones]
- ampC (PA4110): beta-lactamase [Defense mechanisms]
- PA4111: hypothetical protein
- PA4112: sensor/response regulator hybrid protein [Signal transduction mechanisms]
